P450-containing electron transport chain
Saccharomyces cerevisiae S288C, Gene Ontology annotations

A electron transport chain in which one or more electron carriers operate to transfer electrons from donors to a cytochrome P450 protein or domain. Electron carriers operating in this chain include FAD-containing flavoproteins or domains, FMN domains, ferredoxins and cytochrome b5. The reduced cytochrome P450 functions as the terminal oxidase and participates in a wide range of biochemical pathways.

Identifier: GO:0140647
Parent terms: is a electron transport chain
Aspect: biological process
Evidence codes: IEA electronic annotation

Genes annotated directly (1):
- YAH1 (adrenodoxin): involved in, IEA
